Organism: Dictyostelium discoideum
Source: Gene Ontology annotations
Aspect: cellular component
Evidence codes: IBA biological aspect of ancestor; IEA electronic annotation; ISS sequence or structural similarity

Genes annotated directly (4):
- DDB_G0268244 (hypothetical protein): is active in, IBA | located in, IEA
- DDB_G0278757 (hypothetical protein): is active in, IBA | located in, IEA
- ddx6 (DEAD/DEAH box helicase): is active in, IBA | located in, IEA
- lsm1 (LSM domain-containing protein): is active in, IBA | located in, ISS; IEA

Genes annotated directly: is active in, IBA (25):
- dcp2 (mRNA-decapping enzyme 2)
- DDB_G0269778 (cell differentiation family, Rcd1-like protein)
- DDB_G0272056 (NOT2/NOT3/NOT5 family protein)
- DDB_G0272748 (hypothetical protein)
- DDB_G0273137 (hypothetical protein)
- DDB_G0273617 (hypothetical protein)
- DDB_G0275289 (cell differentiation family, Rcd1-like protein)
- DDB_G0281279 (hypothetical protein)
- DDB_G0284217 (CAF1 family protein)
- DDB_G0284577 (NOT2/NOT3/NOT5 family protein)
- DDB_G0285269 (CAF1 family protein)
- DDB_G0285435 (hypothetical protein)
- DDB_G0286697 (hypothetical protein)
- DDB_G0287243 (hypothetical protein)
- DDB_G0287979 (hypothetical protein)
- DDB_G0288241 (hypothetical protein)
- DDB_G0288469 (hypothetical protein)
- DDB_G0289453 (LSM domain-containing protein)
- DDB_G0292914 (DEAD-box RNA helicase)
- DDB_G0292932 (hypothetical protein)
- DG1040 (hypothetical protein)
- lsm3 (LSM domain-containing protein)
- lsm4 (LSM domain-containing protein)
- lsm6 (LSM domain-containing protein)
- pan2 (WD40-like domain-containing protein)

GO term: P-body
A focus in the cytoplasm where mRNAs may become inactivated by decapping or some other mechanism. Protein and RNA localized to these foci are involved in mRNA degradation, nonsense-mediated mRNA decay (NMD), translational repression, and RNA-mediated gene silencing.
Identifier: GO:0000932
Synonyms: cytoplasmic mRNA processing body; P body
Parent terms: is a cytoplasmic ribonucleoprotein granule
